# ZNF493 (zinc finger protein 493)

Organism: Homo sapiens
Source: ChEA3 tissue library, osteoblast
Content: genes co-expressed with the factor in samples of this tissue

Co-expressed genes (299):
ZNF814 SCART1 DNAI4 FAM227A AGO3 CTD-2554C21.2 CATSPER2 EXOSC6 CCDC66 N4BP2L2 CSPG4P12 B4GALNT2 ALPK1 ZNF333 ZNF75A MARVELD2 PCNX2 ABCA7 TMEM67 ZNF471 MPV17L EFHC1 SCAND2P TMEM236 MDM4
TBC1D32 SPEF2 CROCCP3 GLB1L3 RP11-551L14.4 ATF7IP2 PLEKHM1P1 FBXL2 CFAP69 ZNF875 ZNF571 ZNF546 BHMT APOL4 ODAD1 ODF2L NXNL2 PLEKHA5 SLC24A2 SMG1P7 ZNF430 SFT2D2 CSPG4P10 INPP5B LPAL2
EFCAB6 HYDIN ERVW-1 ADAM32 ZNF431 SELENOP RP11-226E21.4 FBXL20 SPECC1 BAZ2B SLC38A6 TRAPPC3L MAGI2 WTIP ZNF717 H2BC15 BEST1 SPATA6L DUXAP9 DNAH1 RAB11FIP1P1 CLEC2D VMAC CREBRF ZFP14
DNM1P51 ZNF37BP RP11-1023L17.1 ZNF208 SLC1A6 TTC34 ZNF765 GOLGA2P5 EFCAB12 INMT SALL4 ADH4 KCNJ15 FMO5 CAPS2 ZNF429 ZNF7 RP11-386I23.1 SMAD2 BMS1P22 CD6 RP11-9J18.1 ZNF568 ICA1L LRIG2
ALDH6A1 CATSPERT TEX9 KLHL3 KANSL1L EPN3 CIAO2AP1 ASPA HMGB1P23 TBCK FCRL5 RP11-467I20.4 ZBTB25 SERPINA10 RP11-749H20.3 FBXO15 ABCA9 PTPN20 RPL31P20 ZNF844 PCMTD1 ZNF562 NEK10 ZNF37A DNAH14
LHFPL5 RP11-384L8.2 CCL16 SCAI DIPK2B NRSN1 ANKRD20A5P TPRG1 FER1L5 MTRNR2L6 KLHL24 CCDC169 KATNBL1P2 Z97634.3 RP11-455G16.1 ZNF808 DST DELEC1 SPATA17 ZNF606 TIGD1 ACSM5 C2 ARHGAP15 TBL1XR1
OSBPL10 ZNF385C BCAS3 LRRC37A2 POLR1HASP MTRNR2L8 ZNF426 ZBTB20 LRP2BP DNAH7 RRN3P3 FBXW7 MARCKSL1P2 KCNK15 ANKRD36BP2 ANKRD20A19P UBE2FP2 EYS ANKRD44 ZNF8 AP000769.1 TAC4 ZNF557 AC008072.1 POU5F2
FRG1HP UBE2Q2P1 GTF2IRD2 SLC16A4 RP11-320P11.1 RP11-124L9.2 ATM CARINH OFD1P17 CLN5 DLEC1 CTCFL CYP46A1 NDUFB9P1 PTEN UPK3B ACAP1 ANKRD36B ATG14 ZDHHC15 FBXO25 FZD5 AC011242.5 GTF2IP7 ZNF442
ZNF91 PPEF2 SZT2 CFI ACSM3 ITGB8 H2BC7 MEGF11 PATE4 ANKAR TCP11L2 ZNF264 AL354822.1 SLC22A25 RP11-252A24.2 MTARC1 ZBP1 FYB2 RP11-484L7.1 GPR18 ZNF529 VPS8 ELOA3P FMO3 AP3B2
ENOSF1 ANKRD30BL ADGRE2 RP11-1J11.1 INTS6 RP11-98J23.1 PIAS2 ZNF121 ZNF527 N4BP2L1 RGSL1 PPP1R17 MTRNR2L1 RP11-482L11.1 RSPH3 PTGR2 RP11-32P22.1 FBXO32 DIP2C-AS1 FAM227B CA1 SLC28A2 C6orf163 CCDC144CP CCDC40
LONRF2P1 EML6 WHAMMP3 AP002962.1 GUSBP2 ESR1 ZNF233 ZNF26 H3C10 PKD2L2 AC003989.4 TOR1AIP2 ZSWIM1 MPPED2 FGF13 PLLP UNC5C TRPM7 CTB-159G17.4 SLC26A1 ANKRD10 H4C16 PCDHGB8P STON2 MDM2
ZNF638 ERV3-1 H2AC19 SLC2A11 HTRA4 CEP162 C10orf53 H1-4 RP11-353N4.5 CCDC142 PLCG2 TRPS1 EFCAB3 NAV3 CPLANE1 RP11-452D2.2 RP1-102G20.4 AC005086.3 ZNF587P1 ZNF626 SLC25A51 VMP1 MYORG AC007327.6
